# minus-end-directed microtubule motor activity

Organism: Aspergillus nidulans FGSC A4
Source: Gene Ontology annotations
Aspect: molecular function
Evidence codes: IBA biological aspect of ancestor; IDA direct assay; IEA electronic annotation; IMP mutant phenotype

A motor activity that generates movement along a microtubule toward the minus end, driven by ATP hydrolysis.

Genes annotated directly (2):
- nudA (dynein heavy chain): enables, IMP PMID:19037104; IBA; IEA
- klpA: enables, IDA PMID:11598200; IEA

Identifier: GO:0008569
Synonyms: ATP-dependent microtubule motor activity, minus-end-directed; ATP-dependent minus-end-directed microtubule motor activity; microtubule motor activity, minus-end-directed; minus-end-directed ATP-dependent microtubule motor activity
Parent terms: is a microtubule motor activity
